Gene list: potentiated
Species: Homo sapiens
Database: Harmonizome dataset GeneRIF Biological Term Annotations
Set type: biological term
Association: gene-biological term associations from literature-supported statements describing functions of genes
Measurement: association by literature curation

Genes (103):
- ESR1 (estrogen receptor 1)
- PTGS2 (prostaglandin-endoperoxide synthase 2)
- VEGFA (vascular endothelial growth factor A)
- TOP3A (DNA topoisomerase III alpha)
- NR5A1 (nuclear receptor subfamily 5 group A member 1)
- IL13RA2 (interleukin 13 receptor subunit alpha 2)
- CXCL12 (C-X-C motif chemokine ligand 12)
- IL4 (interleukin 4)
- MOK (MOK protein kinase)
- MMP9 (matrix metallopeptidase 9)
- DEFA1B (defensin alpha 1B)
- MPO (myeloperoxidase)
- EP300 (EP300 lysine acetyltransferase)
- TLR8 (toll like receptor 8)
- S100A9 (S100 calcium binding protein A9)
- MYD88 (MYD88 innate immune signal transduction adaptor)
- FGFR1 (fibroblast growth factor receptor 1)
- CCND1 (cyclin D1)
- AR (androgen receptor)
- NFAT5 (nuclear factor of activated T cells 5)
- AGER (advanced glycosylation end-product specific receptor)
- RMI1 (RecQ mediated genome instability 1)
- CTNNB1 (catenin beta 1)
- ITGA5 (integrin subunit alpha 5)
- COMT (catechol-O-methyltransferase)
- PEBP4 (phosphatidylethanolamine binding protein 4)
- RANBP2 (RAN binding protein 2)
- ITGA3 (integrin subunit alpha 3)
- TNC (tenascin C)
- TGFB1 (transforming growth factor beta 1)
- TRPA1 (transient receptor potential cation channel subfamily A member 1)
- ARG1 (arginase 1)
- SRC (SRC proto-oncogene, non-receptor tyrosine kinase)
- ADRB1 (adrenoceptor beta 1)
- SCN5A (sodium voltage-gated channel alpha subunit 5)
- NME1 (NME/NM23 nucleoside diphosphate kinase 1)
- MAP3K3 (mitogen-activated protein kinase kinase kinase 3)
- NCOA2 (nuclear receptor coactivator 2)
- RPAP3 (RNA polymerase II associated protein 3)
- SOD2 (superoxide dismutase 2)
- SSTR2 (somatostatin receptor 2)
- NLRP3 (NLR family pyrin domain containing 3)
- ALB (albumin)
- UBE2I (ubiquitin conjugating enzyme E2 I)
- MAP2K1 (mitogen-activated protein kinase kinase 1)
- IL13 (interleukin 13)
- BCL2 (BCL2 apoptosis regulator)
- CXCL8 (C-X-C motif chemokine ligand 8)
- ANGPT1 (angiopoietin 1)
- ROCK1 (Rho associated coiled-coil containing protein kinase 1)
- TRPC5 (transient receptor potential cation channel subfamily C member 5)
- ANXA7 (annexin A7)
- EPHA4 (EPH receptor A4)
- PSEN1 (presenilin 1)
- APEX1 (apurinic/apyrimidinic endodeoxyribonuclease 1)
- IVL (involucrin)
- ORAI1 (ORAI calcium release-activated calcium modulator 1)
- CREB1 (cAMP responsive element binding protein 1)
- MAPK1 (mitogen-activated protein kinase 1)
- DCD (dermcidin)
- TCF3 (transcription factor 3)
- TNF (tumor necrosis factor)
- FN1 (fibronectin 1)
- CD44 (CD44 molecule (IN blood group))
- TNFRSF10B (TNF receptor superfamily member 10b)
- SCP2 (sterol carrier protein 2)
- MYT1 (myelin transcription factor 1)
- CXCL10 (C-X-C motif chemokine ligand 10)
- SSTR5 (somatostatin receptor 5)
- PPARGC1A (PPARG coactivator 1 alpha)
- FGF7 (fibroblast growth factor 7)
- S100A8 (S100 calcium binding protein A8)
- PPARG (peroxisome proliferator activated receptor gamma)
- CATSPER1 (cation channel sperm associated 1)
- FAS (Fas cell surface death receptor)
- ITGB1 (integrin subunit beta 1)
- TNFRSF10A (TNF receptor superfamily member 10a)
- ITGA4 (integrin subunit alpha 4)
- P2RY1 (purinergic receptor P2Y1)
- TGFB1I1 (transforming growth factor beta 1 induced transcript 1)
- APP (amyloid beta precursor protein)
- P2RX7 (purinergic receptor P2X 7)
- SNCA (synuclein alpha)
- ADRB2 (adrenoceptor beta 2)
- TLR4 (toll like receptor 4)
- RB1 (RB transcriptional corepressor 1)
- GABRE (gamma-aminobutyric acid type A receptor subunit epsilon)
- IL1B (interleukin 1 beta)
- ADORA2B (adenosine A2b receptor)
- NFKB1 (nuclear factor kappa B subunit 1)
- KRAS (KRas proto-oncogene, GTPase)
- SMAD3 (SMAD family member 3)
- CYP1A1 (cytochrome P450 family 1 subfamily A member 1)
- MAPK14 (mitogen-activated protein kinase 14)
- ITGB3 (integrin subunit beta 3)
- PIAS1 (protein inhibitor of activated STAT 1)
- RMI2 (RecQ mediated genome instability 2)
- MIR34A (microRNA 34a)
- IL12B (interleukin 12B)
- PLPP3 (phospholipid phosphatase 3)
- TNFSF10 (TNF superfamily member 10)
- MAPK8 (mitogen-activated protein kinase 8)
- MMP1 (matrix metallopeptidase 1)
